Organism: Mus musculus (genes given as human orthologs)
Source: Harmonizome dataset MPO Gene-Phenotype Associations
Set type: phenotype
Association: gene-phenotype associations from phenotyping studies of knockout mice
Measurement: association by various assays depending on phenotype

Genes (132):
- CISD2 (CDGSH iron sulfur domain 2)
- PIK3R1 (phosphoinositide-3-kinase regulatory subunit 1)
- GRB14 (growth factor receptor bound protein 14)
- EPM2A (EPM2A glucan phosphatase, laforin)
- SSTR5 (somatostatin receptor 5)
- PIP4K2B (phosphatidylinositol-5-phosphate 4-kinase type 2 beta)
- SGMS2 (sphingomyelin synthase 2)
- ESR2 (estrogen receptor 2)
- INSR (insulin receptor)
- DGAT1 (diacylglycerol O-acyltransferase 1)
- BCAT2 (branched chain amino acid transaminase 2)
- ATF4 (activating transcription factor 4)
- LGALS12 (galectin 12)
- SAMD4A (sterile alpha motif domain containing 4A)
- CNOT3 (CCR4-NOT transcription complex subunit 3)
- COL1A1 (collagen type I alpha 1 chain)
- SRA1 (steroid receptor RNA activator 1)
- PHOX2A (paired like homeobox 2A)
- MAPK8IP1 (mitogen-activated protein kinase 8 interacting protein 1)
- AGAP2 (ArfGAP with GTPase domain, ankyrin repeat and PH domain 2)
- CYB5R4 (cytochrome b5 reductase 4)
- BBS12 (Bardet-Biedl syndrome 12)
- BMAL1 (basic helix-loop-helix ARNT like 1)
- GCGR (glucagon receptor)
- G0S2 (G0/G1 switch 2)
- SERTAD2 (SERTA domain containing 2)
- CCL13 (C-C motif chemokine ligand 13)
- GPR68 (G protein-coupled receptor 68)
- PBX1 (PBX homeobox 1)
- PIK3R2 (phosphoinositide-3-kinase regulatory subunit 2)
- SLC19A2 (solute carrier family 19 member 2)
- CNR1 (cannabinoid receptor 1)
- STRA6 (signaling receptor and transporter of retinol STRA6)
- CRTC2 (CREB regulated transcription coactivator 2)
- GPR21 (G protein-coupled receptor 21)
- UCP3 (uncoupling protein 3)
- INS (insulin)
- PPARA (peroxisome proliferator activated receptor alpha)
- CXCL14 (C-X-C motif chemokine ligand 14)
- CREBBP (CREB binding lysine acetyltransferase)
- NOCT (nocturnin)
- NCOA3 (nuclear receptor coactivator 3)
- PLA2G1B (phospholipase A2 group IB)
- CHRM3 (cholinergic receptor muscarinic 3)
- FABP5 (fatty acid binding protein 5)
- CACNA1D (calcium voltage-gated channel subunit alpha1 D)
- AHSG (alpha 2-HS glycoprotein)
- TXNIP (thioredoxin interacting protein)
- AKAP5 (A-kinase anchoring protein 5)
- NCOR1 (nuclear receptor corepressor 1)
- MARK2 (microtubule affinity regulating kinase 2)
- ST3GAL5 (ST3 beta-galactoside alpha-2,3-sialyltransferase 5)
- GPRC6A (G protein-coupled receptor class C group 6 member A)
- PPARGC1A (PPARG coactivator 1 alpha)
- CIDEB (cell death inducing DFFA like effector b)
- MARK4 (microtubule affinity regulating kinase 4)
- INPP5K (inositol polyphosphate-5-phosphatase K)
- DOK1 (docking protein 1)
- ITPRID2 (ITPR interacting domain containing 2)
- IP6K1 (inositol hexakisphosphate kinase 1)
- NLN (neurolysin)
- RAPGEF3 (Rap guanine nucleotide exchange factor 3)
- PRKAB1 (protein kinase AMP-activated non-catalytic subunit beta 1)
- CRBN (cereblon)
- RCAN2 (regulator of calcineurin 2)
- PASK (PAS domain containing serine/threonine kinase)
- INPPL1 (inositol polyphosphate phosphatase like 1)
- SLC13A5 (solute carrier family 13 member 5)
- PHIP (PHIP subunit of CUL4-Ring ligase complex)
- ARRDC3 (arrestin domain containing 3)
- MBD5 (methyl-CpG binding domain protein 5)
- PNPLA2 (patatin like domain 2, triacylglycerol lipase)
- SCD (stearoyl-CoA desaturase)
- PRKCD (protein kinase C delta)
- HMGA1 (high mobility group AT-hook 1)
- AKT1 (AKT serine/threonine kinase 1)
- IKBKE (inhibitor of nuclear factor kappa B kinase subunit epsilon)
- FSTL3 (follistatin like 3)
- MAPK8 (mitogen-activated protein kinase 8)
- KCNA3 (potassium voltage-gated channel subfamily A member 3)
- MAPK13 (mitogen-activated protein kinase 13)
- LCLAT1 (lysocardiolipin acyltransferase 1)
- E2F1 (E2F transcription factor 1)
- HIF1AN (hypoxia inducible factor 1 subunit alpha inhibitor)
- CADPS2 (calcium dependent secretion activator 2)
- CBL (Cbl proto-oncogene)
- IL10 (interleukin 10)
- CEBPB (CCAAT enhancer binding protein beta)
- VIPR1 (vasoactive intestinal peptide receptor 1)
- LEPR (leptin receptor)
- SGMS1 (sphingomyelin synthase 1)
- SORBS1 (sorbin and SH3 domain containing 1)
- TLR2 (toll like receptor 2)
- SOCS7 (suppressor of cytokine signaling 7)
- ANGPTL2 (angiopoietin like 2)
- GHR (growth hormone receptor)
- PTPN1 (protein tyrosine phosphatase non-receptor type 1)
- GCG (glucagon)
- ZBTB20 (zinc finger and BTB domain containing 20)
- MGLL (monoglyceride lipase)
- OMA1 (OMA1 zinc metallopeptidase)
- VIPR2 (vasoactive intestinal peptide receptor 2)
- GSK3A (glycogen synthase kinase 3 alpha)
- SPP1 (secreted phosphoprotein 1)
- GRB10 (growth factor receptor bound protein 10)
- GNAS (GNAS complex locus)
- PDE10A (phosphodiesterase 10A)
- FFAR1 (free fatty acid receptor 1)
- KL (klotho)
- TGM2 (transglutaminase 2)
- PPARG (peroxisome proliferator activated receptor gamma)
- MSTN (myostatin)
- NCOR2 (nuclear receptor corepressor 2)
- CLTRN (collectrin, amino acid transport regulator)
- CRHR2 (corticotropin releasing hormone receptor 2)
- KCNJ11 (potassium inwardly rectifying channel subfamily J member 11)
- DEGS1 (delta 4-desaturase, sphingolipid 1)
- FABP3 (fatty acid binding protein 3)
- RPS6 (ribosomal protein S6)
- CRTC3 (CREB regulated transcription coactivator 3)
- AGTR2 (angiotensin II receptor type 2)
- CIDEC (cell death inducing DFFA like effector c)
- SIRT6 (sirtuin 6)
- PRKCQ (protein kinase C theta)
- LRP6 (LDL receptor related protein 6)
- SLC16A1 (solute carrier family 16 member 1)
- CES1 (carboxylesterase 1)
- CLOCK (clock circadian regulator)
- NOS2 (nitric oxide synthase 2)
- SOCS3 (suppressor of cytokine signaling 3)
- ABCC9 (ATP binding cassette subfamily C member 9)
- THRA (thyroid hormone receptor alpha)

Gene set: increased insulin sensitivity
greater ability to clear glucose from the bloodstream when given insulin than normal; can result in hypoglycemia (Mammalian Phenotype Ontology, MP_0002891)
Link: http://www.informatics.jax.org/searches/Phat.cgi?id=MP:0002891
